Set: SELP
Species: Homo sapiens
Database: Harmonizome dataset Pathway Commons Protein-Protein Interactions
Description: selectin P (granule membrane protein 140kDa, antigen CD62). This gene encodes a 140 kDa protein that is stored in the alpha-granules of platelets and Weibel-Palade bodies of endothelial cells. This protein redistributes to the plasma membrane during platelet activation and degranulation and mediates the interaction of activated endothelial cells or platelets with leukocytes. The membrane protein is a calcium-dependent receptor that binds to sialylated forms of Lewis blood group carbohydrate antigens on neutrophils and monocytes. Alternative splice variants may occur but are not well documented. [provided by RefSeq, Jul 2008] (NCBI Entrez Gene Database, 6403)
Link: http://www.ncbi.nlm.nih.gov/gene/6403
Set type: interacting protein
Association: protein-protein associations from low-throughput or high-throughput protein-protein interaction data
Measurement: association by data aggregation

Genes (9):
AP1M1, CD24, EZR, FUT4, GP1BA, SELPLG, SERPING1, SNX17, VCAN
